Organism: Macaca mulatta
Source: Gene Ontology annotations
Aspect: biological process
Evidence codes: IEA electronic annotation

Genes annotated directly (1):
- TP53 (tumor protein p53): involved in, IEA

GO term: negative regulation of G1 to G0 transition
Any process that stops, prevents or reduces the frequency, rate or extent of G1 to G0 transition.
Identifier: GO:1903451
Synonyms: down regulation of establishment of cell quiescence; down regulation of G1 to G0 transition; down regulation of G1/G0 transition; down-regulation of establishment of cell quiescence; down-regulation of G1 to G0 transition; down-regulation of G1/G0 transition
Parent terms: is a negative regulation of cell cycle process; is a regulation of G1 to G0 transition
Regulates: negatively regulates G1 to G0 transition
